# HUH1_LIVER

Organism: Homo sapiens
Source: Harmonizome dataset CCLE Cell Line Proteomics
Set type: cell line
Association: gene-cell line associations by differential expression of genes across cell lines
Measurement: protein expression by mass spectrometry

Hepatocellular Carcinoma cell line (Cancer Cell Line Encyclopedia)

Genes (330):
MTERF4, ZNF280D, UROS, FUT8, KDM3A, CIAO2B, SMIM20, SIRT1, CAMLG, TTC7B, TXNRD3, MED6, NRDE2, MAP1LC3A, FNDC3B, DNASE2, FBXO7, MED30, CENPT, PIP4P1, PRR14, POU2F1, PMS1, MELK, MIS12,
MKRN1, LZTR1, CRCP, AMOT, ECE2, ENOX1, MAP4K3, MRPL2, PIAS3, CALD1, RCE1, SEMA4C, ZNF451, ZER1, HK3, C1orf50, FOXA1, INTS8, LDHB, PEAK1, PMPCA, CLMN, LRIG3, RPL3, EFTUD2,
IKZF3, POMT1, TSPAN13, ABCE1, SNIP1, NAA35, PKN2, MBTD1, SYNE1, PHC1, KAT2A, AP5B1, ULBP2, SLC38A5, TMEM167B, HNRNPC, HNRNPR, SH2B1, CCDC82, SLC38A12, HFE, BARD1, CHAF1B, IQGAP1, FLII,
SAE1, SRRM1, KIAA1191, UBE2J2, CLPTM1L, MTRF1, UBR3, SEPTIN6, ADAT2, RRM2B, SLC39A1, CTNNA1, SDCBP, CLN5, RUSF1, NUS1P3, POLR2A, RBPMS2, C2orf76, PES1, STOML2, SPIN1, PSAT1, APH1A, TFG,
KHDC4, DDX39A, ZNF148, PPFIBP1, KLK6, SCLY, TOMM22, GPATCH4, ZWINT, RAB3GAP2, RBM4B, VPS16, FKBP14, RPL5, EXTL2, PPP1R35, BCORL1, USP28, ZNF507, OFD1, MICOS10, NCAPG, WDR59, LARP4B, TADA3,
ABCF1, FGD3, RBPJ, MRPL52, DAB2IP, SUCLA2, KCTD18, SESN2, ERG28, RNF130, NAB1, GLIPR1, NLN, PARP16, ATIC, NUDCD3, PABPC4, PPP2R2A, NOM1, FUCA1, BAZ1A, HNRNPUL2, HPCAL1, UTP25, HNRNPK,
PLAUR, PRRC2B, ZMYND8, RILPL2, SATB2, DYNC2I2, PTBP3, RPS27A, ACSL4, ASB9, RANBP9, PRKD2, DHX34, PCMT1, IQSEC2, ASAH1, B3GNT2, RPTOR, ISY1, NOL9, POLR2D, GCC2, MUC5B, MRPL1, CCDC117,
FNTB, MACF1, RPP21, BAG4, CNOT6L, TMEM135, ZBTB20, MRTFA, PNKD, KRT79, ROS1, ACTMAP, AURKAIP1, PPA2, DHX38, SMC3, NAA30, INPP5D, COG6, GTSE1, ANO6, MMACHC, RARS1, LRP4, ASAP2,
DCUN1D3, KANSL3, MXRA7, KDM5B, HGS, CRIM1, ANKRD12, WDR83, RPP14, TOMM40L, DPCD, CAD, MRTO4, TICRR, CREB3L2, ALDH3A2, GAP43, GRB2, COL1A2, SHROOM1, IFRD1, POLR2F, PKD2, GATAD2A, MTRF1L,
DNM2, CTBP2, SPG7, ATP5F1B, SHROOM3, GSPT1, FAM117A, HLA-A, NDUFS6, TARS1, ACAT1, BLM, SNRPD1, GPC6, CTNND1, LIMD2, CCDC174, ACTR5, ACTR1A, MYH10, IFT25, H2AC21, CLSTN1, IFT56, SUPT20H,
RSBN1, TMPO, GLTP, GBE1, EPHA6, SMARCAL1, BRPF3, ASXL1, FXN, PPIP5K1, PPP2R5E, TCOF1, ANAPC10, EIF3J, RPS6KA4, NUDT6, AP4B1, RAP2A, MARVELD2, EIF3D, NEGR1, ZNF644, SLC35F2, WDFY2, NCOA5,
SIPA1L1, TPP1, ZFX, MGAT5, PRRC1, AARS2, SLC25A3, HDLBP, TRMT1, DCAF7, MAGEA8, AFG3L2, SOX4, MTX2, ESRRA, RCC1, ZMAT2, NANS, MTCH1, CREB1, RNF123, GPRC5C, OXA1L, RABEPK, TMEM209,
MTCH2, PPP1R12A, PNPLA2, CDK12, ZBTB33, ACYP1, ABL1, DDX17, PPP6R3, USP54, FYN, SIAH1, DGCR8, MAST2, FBXO28, HAUS6, ATAD1, SMC1A, GPSM1, AGPAT1, ACTR1B, TOM1L2, TCEA1, MBLAC2, PUDP,
PPFIA1, EP300, ANKK1, SCAF4, PHLDB3

Link: https://depmap.org/portal/cell_line/HUH1_LIVER
